Relations of Saccharomyces cerevisiae CDH1 in curated interaction databases, through Pathway Commons

CDH1 interacts with ART5 (IntAct) [PMID 17559233]; ATG13 (IntAct) [PMID 17559233]; CCR4 (BioGRID) [PMID 29158339]; CCT2 (IntAct/BioGRID) [PMID 11805837, 12887895]; CCT3 (IntAct/BioGRID) [PMID 11805837]; CCT4 (IntAct/BioGRID) [PMID 11805837, 22189709]; CCT7 (IntAct/BioGRID) [PMID 11805837, 22189709]; CCT8 (IntAct) [PMID 11805837]; CDC16 (IntAct/BioGRID) [PMID 9831566, 15916960, 21107322, 25025567]; CDC20 (BioGRID) [PMID 9831566, 22079111]; CDC23 (BioGRID) [PMID 9831566, 11566880, 19362536, 27226481, 27226622]; CDC25 (IntAct) [PMID 17559233]; CDC27 (BioGRID) [PMID 15916961, 18500339, 19362536, 20206185]; CLN2 (BioGRID) [PMID 11566880, 15200949]; HLR1 (IntAct) [PMID 17559233]; LRE1 (IntAct) [PMID 17559233]; LSP1 (IntAct) [PMID 17559233]; MAF1 (IntAct) [PMID 17559233]; MCM10 (IntAct) [PMID 17559233]; MCM3 (BioGRID) [PMID 22189709]; MCM6 (BioGRID) [PMID 22189709]; MHP1 (IntAct) [PMID 17559233]; MKS1 (IntAct) [PMID 17559233]; MON2 (BioGRID) [PMID 22189709]; NAB2 (BioGRID) [PMID 19840948].
CDH1 interacts with NOP9 (IntAct) [PMID 14690591]; NPR1 (IntAct) [PMID 17559233]; PEF1 (IntAct) [PMID 17559233]; PTK1 (IntAct) [PMID 17559233]; PTK2 (IntAct) [PMID 17559233]; RAI1 (IntAct) [PMID 17559233]; RBL2 (IntAct) [PMID 17559233]; RCN2 (IntAct) [PMID 17559233]; ROD1 (IntAct) [PMID 17559233]; RPS3 (IntAct) [PMID 17559233]; SAP1 (IntAct) [PMID 17559233]; SEC63 (IntAct) [PMID 19536198]; SGO1 (BioGRID) [PMID 25236599]; SLX4 (IntAct) [PMID 17559233]; SND1 (IntAct) [PMID 17559233]; SNT1 (IntAct) [PMID 17559233]; SSA1 (IntAct) [PMID 17559233, 19536198]; SSA2 (IntAct) [PMID 17559233]; SYT1 (IntAct) [PMID 17559233]; UBR1 (BioGRID) [PMID 22189709]; UTP6 (IntAct) [PMID 17559233]; XBP1 (IntAct) [PMID 17559233].
CDH1 is in a complex with APC2 (IntAct) [PMID 9695848, 14681455, 15678131, 15797379, 16364911, 16896351]; CDC16 (IntAct) [PMID 9695848, 14681455, 15678131, 15797379, 16364911, 16896351]; CDC23 (IntAct) [PMID 9695848, 14681455, 15678131, 15797379, 16364911, 16896351]; CDC26 (IntAct) [PMID 9695848, 14681455, 15678131, 15797379, 16364911, 16896351]; CDC27 (IntAct) [PMID 9695848, 14681455, 15678131, 15797379, 16364911, 16896351].